Rare Diseases AutoRIF Gene Lists
Organism: Homo sapiens
Source: Enrichr
Each entry lists genes associated with a disease.

DCAF17, KIT, ATRX, IGF1, HUWE1 (Diabetes hypogonadism deafness mental retardation)
SLC7A5, AASS, SLC7A7, DTNB, SLC7A9, MAK, SLC3A1, LAT (Dibasic aminoaciduria 1)
AASS, DTNB, SLC7A9, MAK, SLC3A1, LAT (Dibasic aminoaciduria 2)
PRKN, DDT, POLE, SMARCB1, CLPP, TBC1D24, SLC26A4 (Digitorenocerebral syndrome)
INF2, CTNS, UMOD, NODAL, APRT (Dihydroxyadeninuria)
NT5E, G6PD, HBA1, BPGM, GPI (Diphosphoglycerate mutase deficiency of erythrocyte)
CAST, GJB2, AGA, LPP, TNF, ICAM1 (Dissecting cellulitis of the scalp)
LEF1, FOXC2, TG, CTNND1, INSC, CDH1, HP (Distichiasis heart congenital anomalies)
KRT5, ABCB6, ADARB1, REN, ADA, ADAR (Dyschromatosis symmetrica hereditaria 1)
PGAP1, HHAT, SHH, PRRX1, PTCH1, MSX1, OTX2 (Dysgnathia complex)
FES, PTH, TNFRSF11A, DCT, ANKH, SLC29A3 (Dysosteosclerosis)
BCR, COIL, PRKN, TOR1A, PRKRA, ATF4, GPI (Dystonia 16)
PRKN, TOR1A, ARG2, HTT, SNCA, TUBB4A (Dystonia 4 torsion autosomal dominant type)
ARC, FGFR1, VIP, CKAP4, TP63 (Ectrodactyly polydactyly)
MFRP, CHIA, GRM8, ASMTL, EWSR1, PPP2R3B, CSF2RA (Emanuel syndrome)
PRKN, STRADA, HRC, TNF, GFAP, KY (Encephalitis lethargica)
NRAS, GNAS, HRAS, KRAS, MSC, FGF23, PHEX (Epidermal nevus vitamin D resistant rickets)
LAMA3, MFN2, FAU, REN, PLEC (Epidermolysa bullosa simplex with muscular dystrophy)
FAM20C, TBCE, ERG, EIF2AK3, WDR73, IER3IP1 (Epilepsy microcephaly skeletal dysplasia)
COL2A1, SCT, COL11A2, COL11A1, FLNB (Epiphyseal dysplasia hearing loss dysmorphism)
KRT1, SPINK5, EBP, NSDHL, GJB2, KRT10 (Erythroderma lethal congenital)
KRT1, GJB3, GJB2, GJB4, MAL, ELOVL4, GJE1 (Erythrokeratodermia variabilis ichthyosis)
GLUD1, POMC, SLC16A1, KCNJ11, GK, ABCC8, HNF4A, HADH (Exercise-induced hyperinsulinemic hypoglycemia)
EMG1, PTPRC, BOLL, DNMT3B, CD27 (FACES syndrome)
PHOX2A, SALL4, CHN1, KIF21A, PHOX2B (Familial congenital fourth cranial nerve palsy)
IL5, CD4, STRADA, CD19, MBP, CD14, CD69 (Familial eosinophilia)
CAST, LGALS3, PAX8, PI3, REN, MTOR, EGFR, PTGS2 (Fanconi like syndrome)
POMC, EPHX1, MAL, PIP, NF1, AGER (Fetal hydantoin syndrome)
POLE, FLT1, SCD, AFP, APOL1, GATA1, PGF (Fetal parvovirus syndrome)
MOS, HAL, LARS1, POLK, PIEZO2, FRY, EZH2 (Weaver Williams syndrome)
BCR, CA2, MGP, GGCX, PIP, GLA (Fetal warfarin syndrome)
C6, C7, STAR, NES, C2, C3 (Fibrocartilaginous embolism)
CREBBP, GJA1, CKAP2L, CKAP2, HOXD13, F5 (Filippi syndrome)
BTC, COIL, NMS, GAN, CD4, PDK1, KY (Flavimonas oryzihabitans)
FGF7, EGF, FAP, BCL2, MKI67, KY (Florid cemento-osseous dysplasia)
C5, POLE, ACE, KRT5, CEACAM5, ITCH, C3 (Florid papillomatosis of the nipple)
TRIO, CYP26C1, DMBT1, FGFR1, TWIST2, TWIST1, FGF2, FGFR2 (Focal facial dermal dysplasia)
AFF1, FMR1, GPC3, AFF2, AFF3 (Fragile XE syndrome)
SRC, EGF, CCS, CAD, SH3PXD2B, TTK, MSC, EGFR (Frank Ter Haar syndrome)
CCR2, LARS1, BRCA1, BRCA2, CD14, CCR5 (Friedman Goodman syndrome)
